GO term: nicotinate-nucleotide diphosphorylase (carboxylating) activity
Species: Canis lupus familiaris
Database: Gene Ontology annotations
Description: Catalysis of the reaction: CO2 + diphosphate + nicotinate D-ribonucleotide = 5-phospho-alpha-D-ribose 1-diphosphate + 2 H+ + quinolinate.
Identifier: GO:0004514
Synonyms: nicotinate-nucleotide pyrophosphorylase (carboxylating) activity
Parent terms: is a pentosyltransferase activity
Aspect: molecular function
Evidence codes: IBA biological aspect of ancestor; IEA electronic annotation

Genes annotated directly (1):
- QPRT (quinolinate phosphoribosyltransferase): enables, IEA; IBA
